Phenotype: abnormal barbering behavior
Species: Mus musculus
Database: Mouse Genome Informatics, Mammalian Phenotype annotations of single-gene genotypes
Description: anomaly in the behavior of plucking of fur/hair or whiskers/vibrissae from other individuals of a cohort (hetero-barbering) or oneself (self-barbering); it is recognized as patches of unevenly chopped hair and the underlying skin is seldom inflamed
Identifier: MP:0002808
Synonyms: abnormal barbering behaviour; hair biting; hair pulling
Parent terms: is a abnormal grooming behavior

Genes whose perturbation gives this phenotype (3):
- Chst8 (carbohydrate sulfotransferase 8): Chst8<tm1.1Jub>/Chst8<tm1.1Jub> PMID:18431515
- Cyp19a1 (cytochrome P450, family 19, subfamily a, polypeptide 1): Cyp19a1<tm1Esi>/Cyp19a1<tm1Esi> PMID:16566897
- Usf1 (upstream transcription factor 1): Usf1<tm1Msw>/Usf1<tm1Msw> PMID:9520440
